Transcription factor: Stat2 (signal transducer and activator of transcription 2)
Species: Mus musculus
Database: DoRothEA
Confidence scale: A (highest, curated) to E (lowest, predicted from motifs or co-expression)

Confidence A, positive mode of regulation (18):
Oas1b, Pml, Oas1g, Oas1h, Ifit3, Oas1d, Oas1f, Oas1e, Oas1c, Mx2, Irf7, Mx1, Bst2, Cfb, Ifit3b, Irf1, Oas2, Oas1a
